Gene list: hyaluronan biosynthetic process
Species: Danio rerio
Database: FishEnrichr library Phenotype GeneRIF Predicted zscore
Set type: genes predicted for the term from their co-expression with genes already linked to it

Genes (70):
gas6, fbn3, jam3b, akt2, cdh2, vclb, wnt5b, fzd7a, serpinh1b, fgfr1a, sulf1, cxcl12b, greb1, dld, lfng, smarca4a, myh10, zeb1b, mdka, ajuba, ror2, flncb, fzd2, vangl2, gata6,
gata5, gli2b, id1, rock2a, amotl2a, cdon, fzd7b, ptch2, efnb2b, fgf3, angptl2b, nog1, wls, slit3, ackr3b, foxc1b, lama1, hoxd4a, pard6gb, lamb1a, frem1b, sec31a, gpc4, plod1a, ephb4b,
ism1, hes1, yap1, krt8, ybx1, nrarpa, boc, znf503, spry4, dusp6, foxc1a, smo, gli2a, arf1, notch3, lama5, epha4a, creb3l2, col18a1a, pcdh18b
